GO term: cell adhesive protein binding involved in AV node cell-bundle of His cell communication
Species: Mus musculus
Database: Gene Ontology annotations
Description: Binding to a protein or protein complex that results in the connection of an AV node cell with a bundle of His cell and contributes to the communication between the two cells.
Identifier: GO:0086082
Synonyms: cell adhesive protein binding involved in atrioventricular node cell-bundle of His cell communication
Parent terms: is a protein binding involved in heterotypic cell-cell adhesion
Aspect: molecular function
Evidence codes: IC inferred by curator

Genes annotated directly (1):
- Cxadr (coxsackie virus and adenovirus receptor): enables, IC PMID:18636119
